microRNA set: AGCUGCC
Species: Sus scrofa
Database: miEAA, miRBase Seed family mature

microRNAs (1):
- ssc-miR-22-3p
